Organism: Canis lupus familiaris
Source: Gene Ontology annotations
Aspect: molecular function
Evidence codes: IBA biological aspect of ancestor; IEA electronic annotation

Genes annotated directly (1):
- TFF2 (trefoil factor 2): enables, IBA; IEA

GO term: CXCR4 chemokine receptor binding
Binding to a CXCR4 chemokine receptor.
Identifier: GO:0031723
Synonyms: stromal cell-derived factor 1 receptor binding
Parent terms: is a CXCR chemokine receptor binding
